negative regulation of mitochondrial fusion (GO:0010637)
Drosophila melanogaster, FlyEnrichr library GO Biological Process GeneRIF Predicted zscore

Set type: genes predicted for the term from their co-expression with genes already linked to it

Genes (86):
- Schip1 (Schwannomin interacting protein 1)
- Pmi (Pmi)
- Sik2 (Salt-inducible kinase 2)
- loqs (loquacious)
- Sod2 (Superoxide dismutase 2 (Mn))
- IP3K1 (Inositol 1,4,5-triphosphate kinase 1)
- CRMP (Collapsin Response Mediator Protein)
- Oamb (Octopamine receptor in mushroom bodies)
- Uvrag (UV-resistance associated gene)
- Vha100-1 (Vacuolar H[+] ATPase 100kD subunit 1)
- Nlg2 (Neuroligin 2)
- Tace (tace)
- miple1 (midkine and pleiotrophin 1)
- ATP6AP2 (ATPase H+ transporting accessory protein 2)
- Actbeta (Activin-beta)
- shi (shibire)
- Arp1 (Actin-related protein 1)
- ICA69 (Islet cell autoantigen 69 kDa)
- cyc (cycle)
- shep (alan shepard)
- rho-7 (rhomboid-7)
- CG5961 (uncharacterized protein)
- comt (comatose)
- Trap1 (Trap1)
- Nup44A (Nucleoporin at 44A)
- Synj (Synaptojanin)
- Rab4 (Rab4)
- GABPI (beta4GalNAcTB pilot)
- 14-3-3zeta (14-3-3zeta)
- Sirt4 (Sirtuin 4)
- CASK (CASK)
- dj-1beta (dj-1beta)
- ema (endosomal maturation defective)
- mEFTu1 (mitochondrial translation elongation factor Tu 1)
- IscU (Iron-sulfur cluster assembly enzyme)
- Appl (beta amyloid protein precursor-like)
- jeb (jelly belly)
- alphaSnap (alpha Soluble NSF attachment protein)
- Sac1 (Sac1 phosphatase)
- stmA (stambha A)
- Klp68D (Kinesin-like protein at 68D)
- gzl (godzilla E3 ubiquitin protein ligase)
- Ddc (Dopa decarboxylase)
- Cog7 (Component of oligomeric golgi complex 7)
- Ufd1 (Ubiquitin fusion-degradation 1-like)
- sra (sarah)
- Rab2 (Rab2)
- Rop (Ras opposite)
- Nlg3 (Neuroligin 3)
- Nep3 (Neprilysin 3)
- Aplip1 (APPL-interacting protein 1)
- Shal (Shaker cognate l)
- tau (tau)
- barc (barricade)
- Sirt2 (Sirtuin 2)
- trc (tricornered)
- unc-104 (uncoordinated-104)
- CaMKII (Calcium/calmodulin-dependent protein kinase II)
- Scgbeta (Sarcoglycan beta)
- AstC-R2 (Allatostatin C receptor 2)
- cmpy (crimpy)
- SCAR (SCAR)
- wkd (whacked)
- nSyb (neuronal Synaptobrevin)
- Arp10 (Actin-related protein 10)
- Hs3st-A (Heparan sulfate 3-O sulfotransferase-A)
- Diap2 (Death-associated inhibitor of apoptosis 2)
- sNPF (short neuropeptide F precursor)
- PolG2 (DNA polymerase gamma subunit 2)
- Syt4 (Synaptotagmin 4)
- Alk (Anaplastic lymphoma kinase)
- Kap3 (Kinesin associated protein 3)
- RabX4 (RabX4)
- slgA (sluggish A)
- Hs3st-B (Heparan sulfate 3-O sulfotransferase-B)
- hook (hook)
- Rab3 (Rab3)
- Cdk5 (Cyclin-dependent kinase 5)
- Trxr1 (Thioredoxin reductase 1)
- Ide (Insulin degrading metalloproteinase)
- Sec5 (Secretory 5)
- Snap25 (Synaptosomal-associated protein 25kDa)
- Klp64D (Kinesin-like protein at 64D)
- tow (target of wingless)
- porin (porin)
- Sidpn (similar to Deadpan)
